carbohydrate derivative biosynthetic process
Dictyostelium discoideum, Gene Ontology annotations

The chemical reactions and pathways resulting in the formation of carbohydrate derivative.

Identifier: GO:1901137
Synonyms: carbohydrate derivative anabolism; carbohydrate derivative biosynthesis; carbohydrate derivative formation; carbohydrate derivative synthesis
Parent terms: is a biosynthetic process; is a carbohydrate derivative metabolic process
Child terms with annotated genes: aminoglycan biosynthetic process (1); dolichol-linked oligosaccharide biosynthetic process (17); glycoprotein biosynthetic process (70); nucleotide-sugar biosynthetic process (15); glycolipid biosynthetic process (28); glyceraldehyde-3-phosphate biosynthetic process (1); glycerol-3-phosphate biosynthetic process (2); amino sugar biosynthetic process (6); deoxyribose phosphate biosynthetic process (9); ribose phosphate biosynthetic process (48); glycosyl compound biosynthetic process (12)
Aspect: biological process
Evidence codes: IEA electronic annotation

Genes annotated directly (3):
- gna1 (glucosamine 6-phosphate N-acetyltransferase): involved in, IEA
- DDB_G0286603 (glucosamine-fructose-6-phosphate aminotransferase): involved in, IEA
- dgtB (dolichol-phosphate-mannose synthase): involved in, IEA

Further genes annotated to more specific terms (169):
prsC acrA pyr4 alg8 amdA gnt4 purH snfA ost1 DDB_G0270282 DDB_G0287985 purN DDB_G0288293 pigQ DDB_G0284391 adk dpm2-1 gnpda1 pigX pigS fut9 pigW gnt15 DDB_G0293170 gmkA
udkA gnt13 dut fut3 gnt2 DDB_G0280891 DDB_G0293580 DDB_G0268520 fut5 fut8 purC/E atp9 uap1 pigM DDB_G0280145 DDB_G0268194 aprt tpiA pigN fut7 DDB_G0275179 modA ndkM atp1 DDB_G0270184
thyB pigC gnt14 alg10 mpi DDB_G0290221 adkA gnt9 DDB_G0286759 pyr56 dpm2-2 spyA alg3 smp3 gnt3 pigB DDB_G0284393 ada atp5e fut2 alg12 dgk purF atp6 DDB_G0288723
mpgA atp5D DDB_G0278551 fpgt purL guaB wbp1 DDB_G0284423 atp5C1 ugt1 pmmB pigL DDB_G0279747 udkC dolpp1 pyr1-3 fut11 DDB_G0281789 DDB_G0280371 alg2 thyA DDB_G0276251 DDB_G0278473 udkB purD
DDB_G0269678 DDB_G0284395 DDB_G0279173 fut4 gcA sgcA fut10 acaA gnt11 pspA DDB_G0279279 pgmB DDB_G0288981 pigH ost4 DDB_G0283015 DDB_G0272006 dtymk ctps purB gnt10 pyrK pigK ost3 DDB_G0282011
ost2 DDB_G0271830 prsB pigA DDB_G0268754 mpgB gmd swp1 alg11 cda pigF dpm3 hprT stt3 gnt12 DDB_G0279825 DDB_G0275039 ndkC-1 atp5O alg9 alg1 prsA dak purA fut1
uprt fut6 guaA ggtA DDB_G0269560 alg6 alg7 DDB_G0271120 DDB_G0292918 dgtA ndkC-2 rft1 atp5b pmmA gpt1 DDB_G0268360 pigO DDB_G0275853 udkD
